Organism: Rattus norvegicus
Source: Rat Genome Database, Mammalian Phenotype annotations

Genes whose perturbation gives this phenotype (1):
- Cdkn1b (cyclin-dependent kinase inhibitor 1B): PMID:30893315

Phenotype: abnormal mammary gland luminal epithelium morphology
any structural anomaly of the inner cell layer of the mammary epithelium bilayer that lines the luminal surface of mammary gland ducts and alveoli; luminal cells have only limited contact with the underlying basement membrane and surrounding connective tissue; they are secretory epithelial cells characterized by the expression of the receptors for systemic hormones, i.e. estrogens, progesterone and prolactin
Identifier: MP:0013781
Parent terms: is a abnormal mammary gland epithelium morphology
